Organism: Mus musculus
Source: Alliance of Genome Resources curated wild-type expression
Aspect: anatomical structure

Genes expressed here (1):
- Pitx2 (paired-like homeodomain transcription factor 2): (TS26, immunohistochemistry) PMID:10822271

Structure: lower jaw incisor dental lamina
Identifier: EMAPA:18292
Parent terms: is a lower jaw tooth dental lamina; is a incisor dental lamina; part of lower jaw incisor epithelium
